Curated Gene Ontology annotations of one organism
Evidence codes: ISS sequence or structural similarity

membrane (cellular component, GO:0016020)
- rho (Rhodopsin): located in, ISS

photoreceptor disc membrane (cellular component, GO:0097381)
- rho: located in, ISS

plasma membrane (cellular component, GO:0005886)
- rho: located in, ISS

11-cis retinal binding (molecular function, GO:0005502)
- rho: enables, ISS

G protein-coupled photoreceptor activity (molecular function, GO:0008020)
- rho: enables, ISS

G protein-coupled opsin signaling pathway (biological process, GO:0016056)
- rho: involved in, ISS

absorption of visible light (biological process, GO:0016038)
- rho: involved in, ISS

transducin-mediated opsin signaling pathway (biological process, GO:0141190)
- rho: involved in, ISS

Organism: Limnocottus bergianus
